Organism: Drosophila melanogaster
Source: Gene Ontology annotations
Aspect: molecular function
Evidence codes: IDA direct assay; IEA electronic annotation; ISS sequence or structural similarity

Genes annotated directly (11):
- GstT4: enables, IEA
- GstT2: enables, IEA; ISS
- GstE7: enables, IDA PMID:22082028; IEA
- GstE10: enables, IDA PMID:22082028; IEA
- GstT1: enables, IEA; ISS
- GstS1: enables, IDA PMID:11358508; IEA
- GstD8: enables, IDA PMID:7726854; IEA
- GstD2: enables, IDA PMID:7961718
- GstE6: enables, IDA PMID:22082028; IEA
- GstD1: enables, IDA PMID:22082028; IDA PMID:7961718
- GstD11: enables, IDA PMID:22082028; IEA

Genes annotated directly: enables, ISS (5):
- GstT3
- Mgstl
- CG33177 (uncharacterized protein)
- Clic (Chloride intracellular channel)
- CG33178 (uncharacterized protein)

Shown not to apply (2):
- Gpxl: enables, IDA PMID:12715897
- Gtpx: enables, IDA PMID:12715897

GO term: glutathione peroxidase activity
Catalysis of the reaction: 2 glutathione + H2O2 = oxidized glutathione + 2 H2O.
Identifier: GO:0004602
Parent terms: is a peroxidase activity
